dorsal vessel primordium
Drosophila melanogaster, Alliance of Genome Resources curated wild-type expression

Primordium that makes the inner, contractile layer of the embryonic/larval dorsal vessel. This primordium originates in the mesodermal crest on each side of the embryo. Its component cells (embryonic cardioblasts) become distinct by stage 14. The dorsal vessel is formed by fusion of left and right primordia during, and immediately following, dorsal closure.

Identifier: FBbt:00001665
Parent terms: is a developing embryonic structure; is a circulatory system primordium; is a trunk mesoderm derivative; part of dorsal closure embryo
Child terms with annotated genes: aorta primordium (1); heart primordium (21)

Genes expressed here (32):
- Ance (Angiotensin converting enzyme): (embryonic stage 12, RNA in situ) PMID:7547464
- apt (apontic): (embryonic stage 12, northern) PMID:9310327
- Atet (ABC transporter expressed in trachea): (embryonic stage 12, RNA in situ); (embryonic stage 11, RNA in situ)
- bero (belly roll): (embryonic stage 11, RNA in situ); (embryonic stage 12, RNA in situ)
- CG45263 (uncharacterized protein): (embryonic stage 12, RNA in situ); (embryonic stage 11, RNA in situ)
- chrb (charybde): (embryonic stage 12, RNA in situ); (embryonic stage 11, RNA in situ)
- Doc1 (Dorsocross1): (embryonic stage 11, RNA in situ); (embryonic stage 12, RNA in situ)
- Galphao (G protein alpha subunit o): (embryonic stage 13, RNA in situ) PMID:10352022; (embryonic stage 12, RNA in situ); 2 more
- GEFmeso (Guanine nucleotide exchange factor in mesoderm): (embryonic stage 11, RNA in situ); (embryonic stage 12, RNA in situ)
- Grip (Glutamate receptor interacting protein): (embryonic stage 12, RNA in situ); (embryonic stage 11, RNA in situ)
- H15 (H15): (embryonic stage 15, in situ reporter) PMID:10656766; (embryonic stage 14, RNA in situ) PMID:15733676; 5 more
- Hand (hand): (embryonic stage 13, in situ reporter) PMID:20798602; (embryonic stage 15, in situ reporter) PMID:20798602; 1 more
- Him (Holes in muscle): (embryonic stage 12, RNA in situ); (embryonic stage 11, RNA in situ)
- Hmgcr (HMG Coenzyme A reductase): (embryonic stage, RNA in situ) PMID:9853754
- kon (kon-tiki): (embryonic stage 11, RNA in situ); (embryonic stage 12, RNA in situ)
- Lim3 (Lim3): (embryonic stage 12, RNA in situ) PMID:9892357
- Mef2 (Myocyte enhancer factor 2): (embryonic stage 11, RNA in situ); (embryonic stage 12, RNA in situ)
- mthl5 (methuselah-like 5): (embryonic stage 11, RNA in situ); (embryonic stage 12, RNA in situ)
- Nrt (Neurotactin): (embryonic stage, immunohistochemistry) PMID:2100266; (embryonic stage, immunohistochemistry) PMID:2120047
- nuf (nuclear fallout): (embryonic stage 12, RNA in situ); (embryonic stage 11, RNA in situ)
- Pax (Paxillin): (embryonic stage 14, RNA in situ) PMID:11179695; (embryonic stage 13, RNA in situ) PMID:11179695; 2 more
- Ppn (Papilin): (embryonic stage 14, RNA in situ) PMID:12666201; (embryonic stage 15, RNA in situ) PMID:12666201
- Septin2 (Septin 2): (embryonic stage 11, RNA in situ); (embryonic stage 12, RNA in situ)
- sn (singed): (embryonic stage 12, RNA in situ); (embryonic stage 11, RNA in situ)
- Sur (Sulfonylurea receptor): (embryonic stage 11, RNA in situ); (embryonic stage 12, RNA in situ)
- svp (seven up): (embryonic stage 12, in situ reporter) PMID:11404079; (embryonic stage 13, in situ reporter) PMID:11404079; 2 more
- tgo (tango): (embryonic stage 15, immunohistochemistry) PMID:10433921
- tin (tinman): (embryonic stage 13, in situ reporter) PMID:18056427; (embryonic stage 14, in situ reporter) PMID:18056427
- Tre1 (Trapped in endoderm 1): (embryonic stage 11, RNA in situ); (embryonic stage 12, RNA in situ)
- unc-5 (unc-5): (embryonic stage 14, RNA in situ) PMID:11719202; (embryonic stage 13, RNA in situ) PMID:11719202
- wnd (wallenda): (embryonic stage 11, RNA in situ); (embryonic stage 12, RNA in situ)
- Zasp52 (Z band alternatively spliced PDZ-motif protein 52): (embryonic stage 12, RNA in situ); (embryonic stage 11, RNA in situ)

Further genes annotated to more specific terms (17):
slp1 jumu abd-A gcm Tl mir-1 myo caup zip mirr Dr pain mid Dys ara prc Dg
